# Tachycardia, Sinus

Organism: Homo sapiens
Source: Harmonizome dataset CTD Gene-Disease Associations
Set type: disease
Association: gene-disease associations by manual literature curation
Measurement: association by literature curation

Genes (170):
GCG, MAPK3, TNF, FOS, MAPK1, CASP3, CYP3A4, KCNH2, CAT, BDNF, IL6, ABCB1, BAX, BCL2, SLC22A2, EDN1, SOD1, CYP2D6, NPPA, RELA, NR3C1, DRD1, MAPK8, CREB1, NOS2,
REN, HTR2C, ADRB1, VEGFA, JUN, CRH, MAPK14, IL1B, EGR1, NFKB1, HMGCS1, CYP1A2, GSTP1, HTR1A, ADRB2, CCND3, INS, FAS, SLC6A4, POMC, IL10, ODC1, CCL2, GNAS, TAC1,
S100A9, DRD2, CDK5, TGFB1, AKT1, CYP2C19, MAOA, CXCL8, AGT, GRK2, EGFR, FOSB, HMOX1, GABRA1, NTS, HTR2A, BCL2L1, ADRB3, ASNS, NR1I2, IGF1, CCND1, CTNNB1, GJA1, SOD2,
TGFB2, F3, ABCG2, GAD1, CREM, SLC22A1, THRA, TP53, MAPK9, CCL3, PPP2CA, CDKN1A, PRL, TAGLN, NOS1, CES2, COMT, CALCA, S100A8, GSK3B, PRKCZ, G6PD, NPPB, CASP7, NPY,
CAMK2A, PTGS2, PPARG, NFKBIA, VCAM1, PRKACA, RYR2, BTG3, CYP1A1, SERPINE1, HIF1A, CDK2, SERPINA3, STAT3, IL2, ASAH1, PARP1, DBH, MPO, AVP, TNNI3, EGR2, LDLR, GABRB3, FNDC4,
MED13L, SREBF2, EDNRA, MAP2K1, IFNG, MMP9, JUNB, PRKCE, IL4, MMP2, SLC6A2, PRKCB, MAOB, PKM, PENK, TIMP1, IL18, RHOA, CASP9, GDPD3, FGF2, GSR, RGS4, CYP3A5, DRD5,
GAL, ARC, BDKRB2, SYN2, COL1A1, ADRA2A, PLCG1, TH, PPP1R1B, SGK1, NUPR1, ADCY5, PPP1CA, ACTA2, UCHL1, MYH7, SLC22A5, UNG, IL1A, ICAM1

Link: http://ctdbase.org/detail.go?type=disease&acc=MESH:D013616
